Wiskott-Aldrich Syndrome protein family
Homo sapiens, HGNC gene groups

References: PMID:18159949, PMID:22316129.

Identifier: HGNC group 14

Members (16):
- WASF3 (WASP family member 3)
- WASH2P (WASP family homolog 2, pseudogene)
- WASF4P (WASP family member 4, pseudogene)
- WASH3P (WASP family homolog 3, pseudogene)
- WASL (WASP like actin nucleation promoting factor)
- WASF1 (WASP family member 1)
- WASH6P (WASP family homolog 6, pseudogene)
- WASH7P (WASP family homolog 7, pseudogene)
- WASH4P (WASP family homolog 4, pseudogene)
- WASF2 (WASP family member 2)
- WASF5P (WASP family member 5, pseudogene)
- WASH5P (WASP family homolog 5, pseudogene)
- JMY (junction mediating and regulatory protein, p53 cofactor)
- WHAMM (WASP homolog associated with actin, golgi membranes and microtubules)
- WAS (WASP actin nucleation promoting factor)
- WASHC1 (WASH complex subunit 1)
